Gene list: H3K27ac_T-cell acute lymphoblastic leukemia_hg19_1
Species: Homo sapiens
Database: Harmonizome dataset ENCODE Histone Modification Site Profiles
Set type: histone modification site profile
Association: gene-histone modification site profile associations by modification of histone near gene in cell line
Measurement: histone DNA-binding by ChIP-seq

Genes (2162):
AAAS, AACS, AAGAB, AAMDC, AAMP, AANAT, AAR2, AARS1, AARS2, AARSD1, AASDH, AASDHPPT, AATF, ABAT, ABCA11P, ABCA12, ABCA15P, ABCA17P, ABCA2, ABCA3, ABCA5, ABCA7, ABCB10, ABCB7, ABCB8,
ABCB9, ABCC10, ABCC5, ABCD1, ABCD2, ABCD3, ABCD4, ABCE1, ABCF2, ABCF3, ABHD10, ABHD11, ABHD12, ABHD13, ABHD14A, ABHD14A-ACY1, ABHD14B, ABHD15, ABHD17A, ABHD17C, ABHD18, ABHD2, ABHD3, ABHD4, ABHD5,
ABHD6, ABI1, ABI2, ABI3, ABL1, ABL2, ABLIM2, ABRACL, ABT1, ABTB1, ABTB2, ACAA1, ACACA, ACAD10, ACAD11, ACAD8, ACAD9, ACADM, ACADS, ACADSB, ACADVL, ACAP1, ACAP2, ACAP3, ACAT1,
ACAT2, ACBD3, ACBD4, ACBD5, ACBD6, ACBD7, ACD, ACER2, ACER3, ACIN1, ACLY, ACO1, ACO2, ACOT13, ACOT2, ACOT7, ACOT8, ACOX1, ACOX3, ACP2, ACP6, ACSF2, ACSL1, ACSL3, ACSL4,
ACSL5, ACSM3, ACSS2, ACTA2, ACTB, ACTG1, ACTL6A, ACTMAP, ACTN1, ACTN4, ACTR10, ACTR1A, ACTR1B, ACTR2, ACTR3, ACTR3B, ACTR5, ACTR6, ACTR8, ACTRT3, ACVR1, ACVR1B, ACVR2B, ACY1, ACY3,
ACYP1, ACYP2, ADA2, ADAM17, ADAM1A, ADAM22, ADAM9, ADAMTS10, ADAMTS14, ADAMTS6, ADAR, ADAT1, ADAT2, ADAT3, ADCK1, ADCK2, ADCK5, ADCY3, ADD1, ADGRA2, ADGRA3, ADGRE2, ADGRE5, ADGRF3, ADGRL1,
ADH5, ADHFE1, ADI1, ADIPOR1, ADIPOR2, ADISSP, ADK, ADM, ADNP, ADNP2, ADO, ADPRM, ADRB1, ADRM1, ADSL, ADSS1, ADSS2, AEBP2, AFF2, AFF4, AFG3L1P, AFG3L2, AFMID, AFTPH, AGA,
AGAP2, AGBL2, AGBL3, AGBL5, AGER, AGFG1, AGFG2, AGGF1, AGK, AGL, AGO1, AGO3, AGO4, AGPAT1, AGPAT2, AGPAT3, AGPAT4, AGPAT5, AGRN, AGRP, AGTPBP1, AGTRAP, AHCTF1, AHCY, AHCYL1,
AHCYL2, AHR, AHRR, AHSA1, AHSA2P, AIDA, AIFM1, AIG1, AIMP1, AIMP2, AIRIM, AJM1, AJUBA, AK2, AK3, AK7, AK8, AK9, AKAP1, AKAP10, AKAP13, AKAP5, AKAP7, AKAP8, AKAP8L,
AKAP9, AKIP1, AKIRIN1, AKIRIN2, AKT1, AKT1S1, AKT2, AKTIP, ALAD, ALCAM, ALDH16A1, ALDH18A1, ALDH4A1, ALDH5A1, ALDH6A1, ALDH9A1, ALDOA, ALG1, ALG10, ALG10B, ALG11, ALG12, ALG13, ALG14, ALG2,
ALG3, ALG6, ALG9, ALKBH1, ALKBH2, ALKBH3, ALKBH4, ALKBH5, ALKBH6, ALKBH7, ALKBH8, ALMS1, ALOX12P2, ALOXE3, ALPK1, ALS2, ALYREF, AMACR, AMBRA1, AMDHD1, AMFR, AMIGO2, AMIGO3, AMMECR1L, AMN1,
AMOT, AMZ2, AMZ2P1, ANAPC1, ANAPC10, ANAPC11, ANAPC13, ANAPC15, ANAPC2, ANAPC4, ANAPC5, ANAPC7, ANG, ANGEL1, ANGEL2, ANGPT2, ANGPTL5, ANKDD1A, ANKFN1, ANKFY1, ANKH, ANKHD1, ANKHD1-EIF4EBP3, ANKIB1, ANKLE2,
ANKMY2, ANKRA2, ANKRD11, ANKRD12, ANKRD13C, ANKRD17, ANKRD20A11P, ANKRD20A5P, ANKRD23, ANKRD24, ANKRD26, ANKRD27, ANKRD28, ANKRD31, ANKRD33, ANKRD33B, ANKRD34A, ANKRD36, ANKRD36B, ANKRD37, ANKRD39, ANKRD40, ANKRD42, ANKRD44, ANKRD46,
ANKRD49, ANKRD50, ANKRD52, ANKRD54, ANKS1A, ANKS3, ANKZF1, ANO10, ANO6, ANO8, ANP32A-IT1, ANP32E, ANXA1, ANXA11, ANXA2R, ANXA4, ANXA7, AOPEP, AP1B1, AP1G1, AP1G2, AP1M1, AP1S1, AP1S2, AP2A1,
AP2A2, AP2B1, AP2M1, AP2S1, AP3B1, AP3D1, AP3M1, AP3M2, AP3S1, AP3S2, AP4B1, AP4E1, AP4M1, AP4S1, AP5M1, AP5S1, AP5Z1, APAF1, APBA3, APBB1, APBB3, APC, APEH, APEX2, APH1A,
APH1B, API5, APIP, APLF, APLP2, APOA1, APOBEC2, APOBEC3C, APOBEC3D, APOBEC3F, APOBEC3G, APOBEC3H, APOBR, APOL4, APOL6, APOM, APOO, APOOL, APPBP2, APPL1, APTX, AQP3, AQP5, AQR, ARAF,
ARAP1, ARCN1, AREL1, ARF1, ARF3, ARF4, ARF5, ARF6, ARFGAP1, ARFGAP3, ARFGEF1, ARFGEF2, ARFIP1, ARG2, ARGLU1, ARHGAP1, ARHGAP10, ARHGAP11A, ARHGAP11B, ARHGAP12, ARHGAP17, ARHGAP18, ARHGAP19, ARHGAP19-SLIT1, ARHGAP23,
ARHGAP26, ARHGAP30, ARHGAP31, ARHGAP33, ARHGAP4, ARHGAP42, ARHGAP5, ARHGAP5-AS1, ARHGEF17, ARHGEF18, ARHGEF2, ARHGEF40, ARHGEF6, ARHGEF9, ARID3A, ARID3B, ARID4A, ARID5A, ARID5B, ARIH1, ARIH2, ARIH2OS, ARK2N, ARL1, ARL13B,
ARL14EP, ARL15, ARL16, ARL2, ARL2-SNX15, ARL2BP, ARL3, ARL4D, ARL5A, ARL5B, ARL6, ARL6IP1, ARL6IP4, ARL6IP5, ARL6IP6, ARL8A, ARMC10, ARMC2, ARMC5, ARMC6, ARMC7, ARMC8, ARMC9, ARMCX3, ARMCX5,
ARMCX5-GPRASP2, ARMCX6, ARMH1, ARMH3, ARNT, ARPC1A, ARPC1B, ARPC3, ARPC4, ARPC4-TTLL3, ARPC5, ARPC5L, ARPP19, ARRB2, ARRDC1-AS1, ARRDC2, ARRDC3, ARSA, ARSB, ARSG, ARSK, ARV1, ARVCF, ASAH1, ASAP2,
ASB1, ASB13, ASB16-AS1, ASB3, ASB6, ASB8, ASB9, ASCC2, ASCC3, ASCL4, ASF1B, ASGR1, ASH1L, ASH2L, ASIC1, ASL, ASMT, ASMTL-AS1, ASNSD1, ASPHD1, ASPHD2, ASPM, ASPSCR1, ASTE1, ASXL1,
ASXL2, ATAD1, ATAD2B, ATAD3A, ATAD3B, ATAD5, ATE1, ATF1, ATF2, ATF3, ATF6, ATF6B, ATF7, ATF7IP, ATF7IP2, ATG10, ATG101, ATG12, ATG13, ATG14, ATG16L1, ATG16L2, ATG2A, ATG2B, ATG3,
ATG4A, ATG4B, ATG4C, ATG5, ATG7, ATG9A, ATIC, ATL1, ATL2, ATL3, ATM, ATMIN, ATOX1, ATP11A, ATP11B, ATP13A2, ATP1A1, ATP1A1-AS1, ATP1A3, ATP1B1, ATP2A1, ATP2A2, ATP2B4, ATP5F1A, ATP5F1B,
ATP5F1C, ATP5F1D, ATP5F1E, ATP5IF1, ATP5MC1, ATP5MC2, ATP5MC3, ATP5ME, ATP5MF, ATP5MF-PTCD1, ATP5MG, ATP5MJ, ATP5PB, ATP5PD, ATP5PF, ATP5PO, ATP6AP1, ATP6AP2, ATP6V0A2, ATP6V0B, ATP6V0CP3, ATP6V0D1, ATP6V0E1, ATP6V1A, ATP6V1C1,
ATP6V1D, ATP6V1E1, ATP6V1F, ATP6V1G1, ATP6V1G2, ATP6V1H, ATP7A, ATP7B, ATP8A1, ATP8B2, ATP8B3, ATP9B, ATPAF2, ATR, ATRAID, ATRIP, ATRN, ATRNL1, ATRX, ATXN1, ATXN10, ATXN2, ATXN2L, ATXN3, ATXN7,
ATXN7L1, ATXN7L2, ATXN7L3, ATXN7L3B, AUH, AUNIP, AUP1, AURKA, AURKAIP1, AURKB, AVEN, AVL9, AVPI1, AVPR2, AXDND1, AXIN1, AXIN2, AZI2, AZIN1, AZIN2, B2M, B3GALNT2, B3GALT6, B3GAT3, B3GLCT,
B3GNT1, B3GNT2, B4GALT1, B4GALT3, B4GALT4, B4GALT5, B4GALT6, B4GALT7, B9D1, B9D2, BABAM1, BABAM2, BACC1, BACH2, BAD, BAG1, BAG2, BAG3, BAG4, BAG5, BAHD1, BAIAP2, BAK1, BANF1, BAP1,
BARD1, BATF, BATF2, BAX, BAZ1A, BAZ1B, BAZ2A, BAZ2B, BBIP1, BBLN, BBOF1, BBS1, BBS10, BBS12, BBS2, BBS4, BBS5, BBS7, BBS9, BBX, BCAP29, BCAP31, BCAS2, BCAS3, BCAT2,
BCCIP, BCDIN3D, BCHE, BCKDHA, BCKDHB, BCKDK, BCL10, BCL2L11, BCL2L12, BCL2L13, BCL2L15, BCL2L2, BCL2L2-PABPN1, BCL6, BCL6B, BCL7B, BCL7C, BCL9, BCLAF1, BCOR, BCR, BCRP3, BCS1L, BDH2, BDNF-AS,
BDP1, BECN1, BEND3, BEND5, BEST1, BET1, BET1L, BEX4, BFAR, BHLHA9, BICD1, BICD2, BICDL1, BICDL3P, BIN3, BIRC2, BIRC5, BIRC6, BIVM, BLCAP, BLM, BLMH, BLOC1S1, BLOC1S1-RDH5, BLOC1S2,
BLOC1S3, BLOC1S4, BLOC1S5, BLOC1S5-TXNDC5, BLOC1S6, BLVRA, BLVRB, BLZF1, BMAL1, BMI1, BMPR1A, BMPR1B, BMPR2, BMS1, BMS1P4, BNC2, BNIP1, BNIP2, BNIP3L, BOD1, BOD1L1, BOLA1, BOP1, BORA, BORCS6,
BORCS7, BORCS7-ASMT, BPGM, BPHL, BPNT1, BPTF, BRAF, BRAP, BRAT1, BRCA1, BRCA2, BRCC3, BRD1, BRD3, BRD4, BRD7, BRD7P3, BRD8, BRD9, BRF1, BRF2, BRI3, BRI3BP, BRIP1, BRIX1,
BRK1, BRME1, BRMS1, BRMS1L, BROX, BRPF1, BRWD1, BRWD1-AS1, BRWD3, BSCL2, BSG, BSN, BSN-DT, BST2, BTBD10, BTBD18, BTBD19, BTBD2, BTBD3, BTBD6, BTBD7, BTBD8, BTBD9, BTD, BTF3,
BTF3L4, BTG2, BTG3, BTN2A1, BTN2A2, BTN2A3P, BTN3A1, BTN3A2, BTN3A3, BTRC, BUB1, BUB1B, BUD13, BZW1, BZW2, C10orf88, C10orf95, C11orf24, C11ORF48, C11orf58, C11orf65, C11orf68, C11orf71, C11orf91, C11orf96,
C12orf42, C12orf43, C12orf60, C12orf75, C14orf119, C14orf93, C15orf40, C15orf61, C16orf46, C16orf54, C16orf86, C16orf95, C17orf100, C17orf58, C17orf75, C18ORF21, C18orf54, C19orf12, C19orf25, C19orf44, C19orf47, C19orf48P, C19orf53, C19orf73, C1D,
C1GALT1, C1GALT1C1, C1orf122, C1orf159, C1orf174, C1orf198, C1orf21, C1orf216, C1orf220, C1orf35, C1orf50, C1orf52, C1orf53, C1orf56, C1orf74, C1QBP, C1QL4, C1R, C1RL, C1RL-AS1, C20orf144, C20orf203, C20orf96, C21orf58, C21orf91,
C22orf15, C22orf23, C22orf39, C22orf46P, C2CD2L, C2CD3, C2CD4B, C2CD5, C2orf15, C2orf42, C2orf68, C2orf69, C2orf76, C3AR1, C3orf38, C4BPB, C4orf33, C4orf46, C5orf15, C5orf22, C5orf24, C5orf34, C6orf120, C6orf52, C6orf62,
C6orf89, C7orf25, C8G, C8orf33, C8orf58, C8orf76, C8orf82, C9orf40, C9orf43, C9orf72, CA11, CA14, CA5BP1, CA6, CAAP1, CAB39, CAB39L, CABIN1, CABLES2, CACFD1, CACNB1, CACTIN, CACUL1, CACYBP, CAD,
CAGE1, CAHM, CALCOCO1, CALM1, CALML4, CALR, CALR3, CALU, CAMK1D, CAMK2D, CAMK2N2, CAMKK1, CAMKK2, CAMKMT, CAMLG, CAMSAP1, CAMSAP2, CAMTA1, CAMTA2, CAND1, CAND2, CANT1, CANX, CAP1, CAPN1,
CAPN10, CAPN15, CAPN5, CAPN7, CAPNS1, CAPRIN1, CAPRIN2, CAPS2, CAPZA1, CAPZA2, CAPZB, CARD16, CARD17P, CARD8, CARF, CARHSP1, CARM1, CARS1, CARS2, CASC2, CASC3, CASD1, CASK, CASKIN2, CASP1,
CASP10, CASP2, CASP4, CASP5, CASP6, CASP7, CASP8AP2, CASP9, CAST, CAT, CATSPER2P1, CATSPER4, CATSPERD, CATSPERE, CATSPERG, CBFA2T2, CBFA2T3, CBFB, CBL, CBLB, CBLL1, CBLN3, CBR3, CBR4, CBX1,
CBX2, CBX3, CBX3P2, CBX4, CBX5, CBX6, CBX7, CBX8, CBY1, CBY3, CC2D1A, CC2D1B, CC2D2B, CCAR1, CCAR2, CCDC102A, CCDC102B, CCDC106, CCDC116, CCDC121, CCDC124, CCDC126, CCDC127, CCDC134, CCDC136,
CCDC137, CCDC14, CCDC141, CCDC142, CCDC144BP, CCDC146, CCDC148, CCDC15, CCDC150, CCDC159, CCDC167, CCDC171, CCDC18, CCDC180, CCDC181, CCDC186, CCDC22, CCDC28A, CCDC28B, CCDC32, CCDC34, CCDC38, CCDC40, CCDC42, CCDC43,
CCDC47, CCDC51, CCDC57, CCDC59, CCDC6, CCDC61, CCDC66, CCDC7, CCDC71, CCDC71L, CCDC73, CCDC74A, CCDC77, CCDC78, CCDC82, CCDC83, CCDC85C, CCDC87, CCDC88B, CCDC88C, CCDC9, CCDC90B, CCDC92, CCDC93, CCDC97,
CCL27, CCNB1, CCNB1IP1, CCNC, CCNDBP1, CCNE1, CCNE2, CCNF, CCNG1, CCNH, CCNI, CCNJ, CCNJL, CCNL1, CCNL2, CCNT1, CCNT2, CCNYL1, CCP110, CCR1, CCS, CCSER2, CCT2, CCT3, CCT4,
CCT5, CCT6A, CCT6A2P, CCT6A3P, CCT6B, CCT7, CCZ1, CCZ1B, CD109, CD164, CD19, CD24, CD247, CD248, CD27, CD274, CD2AP, CD2BP2, CD300A, CD320, CD37, CD3D, CD3G, CD46, CD55,
CD58, CD59, CD63, CD69, CD70, CD79B, CD83, CD84, CD8A, CD99L2, CDC123, CDC14A, CDC16, CDC20, CDC23, CDC25A, CDC25C, CDC26, CDC27, CDC34, CDC37, CDC37L1, CDC40, CDC42, CDC42EP2,
CDC42EP4, CDC42SE1, CDC42SE2, CDC45, CDC5L, CDC6, CDC73, CDCA2, CDCA4, CDCA5, CDCA8, CDH17, CDH2, CDH24, CDHR2, CDIN1, CDIPT, CDK10, CDK11A, CDK11B, CDK12, CDK13, CDK17, CDK18, CDK19,
CDK2AP1, CDK3, CDK4, CDK5, CDK5R1, CDK5RAP1, CDK5RAP2, CDK5RAP3, CDK7, CDK8, CDKAL1, CDKL1, CDKL3, CDKL5, CDKN2AIP, CDKN3, CDNF, CDON, CDR2, CDS2, CDT1, CDV3, CEACAM1, CEBPE, CEBPG,
CEBPZ, CECR3, CELF1, CELF5, CEMP1, CENATAC, CENPA, CENPB, CENPBD1P, CENPC, CENPE, CENPF, CENPH, CENPI, CENPK, CENPL, CENPM, CENPN, CENPO, CENPP, CENPQ, CENPS, CENPS-CORT, CENPT, CENPU,
CENPV, CENPW, CEP104, CEP112, CEP120, CEP126, CEP128, CEP131, CEP135, CEP152, CEP162, CEP164, CEP19, CEP250, CEP290, CEP295, CEP350, CEP41, CEP44, CEP55, CEP57, CEP57L1, CEP63, CEP68, CEP70,
CEP72, CEP78, CEP83, CEP85, CEP85L, CEP89, CEP97, CEPT1, CERS2, CERS5, CERS6, CERT1, CES2, CES3, CETN2, CETN3, CETN4P, CFAP119, CFAP20, CFAP206, CFAP210, CFAP298, CFAP36, CFAP410, CFAP418,
CFAP52, CFAP53, CFAP57, CFAP61, CFAP68, CFAP97, CFDP1, CFH, CFL1, CFL1P1, CFL2, CFLAR, CFLAR-AS1, CFP, CFTR, CGGBP1, CGN, CGRRF1, CHAC1, CHAC2, CHAF1A, CHAF1B, CHAMP1, CHCHD1, CHCHD10,
CHCHD2, CHCHD3, CHCHD6, CHCHD7, CHD1, CHD1L, CHD3, CHD4, CHD6, CHD7, CHD8, CHD9, CHEK1, CHEK2, CHERP, CHFR, CHIC1, CHIC2, CHKA, CHKB, CHKB-CPT1B, CHLSN, CHM, CHMP1A, CHMP1B,
CHMP2B, CHMP3, CHMP4A, CHMP4B, CHMP5, CHMP6, CHN1, CHN2, CHORDC1, CHP1, CHPF, CHPF2, CHPT1, CHRAC1, CHRNA10, CHRNA3, CHRNA5, CHRNA6, CHRNE, CHST12, CHST13, CHST14, CHST15, CHST7, CHSY1,
CHTF18, CHTF8, CHTOP, CHUK, CHURC1, CHURC1-FNTB, CIAO1, CIAPIN1, CIB1, CIB2, CIDEB, CIDECP1, CIMIP5, CIMIP6, CINP, CIPC, CIRSR, CISD3, CIT, CITED2, CIZ1, CKAP2, CKAP2L, CKAP5, CKS1B,
CLASP1, CLASP2, CLASRP, CLBA1, CLCC1, CLCN2, CLCN3, CLCN6, CLCN7, CLDN12, CLDN6, CLDND1, CLEC11A, CLEC12A, CLEC2B, CLEC4A, CLGN, CLHC1, CLIC2, CLIC4, CLIP1, CLIP2, CLIP4, CLK1, CLK2,
CLK4, CLN3, CLN6, CLN8, CLNS1A, CLOCK, CLP1, CLPB, CLPP, CLPTM1, CLPX, CLSPN, CLTA, CLTB, CLTC, CLTCL1, CLUH, CLUHP3, CMAHP, CMAS, CMC2, CMC4, CMPK1, CMPK2, CMSS1,
CMTM6, CMTM7, CMTM8, CMTR1, CMTR2, CMYA5, CNBP, CNDP2, CNEP1R1, CNIH1, CNIH4, CNKSR2, CNNM2, CNNM3, CNNM4, CNOT1, CNOT10, CNOT11, CNOT2, CNOT3, CNOT4, CNOT6, CNOT8, CNP, CNPPD1,
CNPY2, CNPY4, CNST, CNTD1, CNTLN, CNTROB, COA1, COA3, COA4, COA6, COA7, COA8, COBLL1, COG1, COG2, COG3, COG4, COG5, COG6, COG7, COG8, COIL, COL6A1, COL6A4P1, COLGALT1,
COMMD1, COMMD10, COMMD2, COMMD3, COMMD3-BMI1, COMMD4, COMMD5, COMMD6, COMMD7, COMMD9, COMT, COMTD1, COPA, COPB2, COPE, COPG1, COPG2, COPRS, COPS2, COPS3, COPS4, COPS5, COPS6, COPS7A, COPS7B,
COPS8, COPZ1, COQ10A, COQ10B, COQ2, COQ3, COQ4, COQ5, COQ6, COQ7, COQ8A, COQ8B, COQ9, CORIN, CORO1A, CORO1C, CORO6, CORO7, CORO7-PAM16, COX10, COX11, COX14, COX15, COX16, COX17,
COX18, COX19, COX20, COX4I1, COX5A, COX5B, COX6A1, COX6C, COX7A2, COX7A2L, COX7B, COX7C, COX8A, CPA6, CPAP, CPD, CPEB2, CPEB3, CPEB4, CPED1, CPLANE1, CPN2, CPNE1, CPNE3, CPOX,
CPPED1, CPS1, CPSF1, CPSF2, CPSF3, CPSF4, CPSF6, CPSF7, CPT1A, CPT2, CPTP, CPVL, CRABP2, CRACR2A, CRAMP1, CRBN, CRCP, CREB1, CREB3L2, CREB3L4, CREBBP, CREBL2, CREBRF, CREBZF, CRELD1,
CRELD2, CREM, CRIPT, CRK, CRKL, CRLF2, CRLF3, CRLS1, CROCC, CROCCP2, CROT, CRTAP, CRTC1, CRTC2, CRTC3, CRY1, CRY2, CRYBB2P1, CRYL1, CRYM, CRYZ, CRYZL1, CS, CSAD, CSDE1,
CSE1L, CSF1, CSGALNACT2, CSMD3, CSNK1A1, CSNK1D, CSNK1G1, CSNK1G2, CSNK2A1, CSNK2A2, CSPP1, CSRNP2, CSRP1, CST5, CSTB, CSTF1, CSTF2, CSTF2T, CSTF3, CSTPP1, CTBP2, CTBS, CTC1, CTDNEP1, CTDSP1,
CTDSP2, CTDSPL, CTDSPL2, CTH, CTHRC1, CTIF, CTLA4, CTNNB1, CTNNBIP1, CTNNBL1, CTNND1, CTNS, CTPS1, CTPS2, CTR9, CTRB1, CTSA, CTSB, CTSC, CTSG, CTSO, CTSS, CTSW, CTTN, CTTNBP2NL,
CTU1, CTXN1, CUEDC2, CUL1, CUL2, CUL3, CUL4A, CUL5, CUL7, CUL9, CUTA, CUTC, CUX1, CWC15, CWC22, CWC25, CWC27, CWF19L1, CWF19L2, CXCL2, CXCL3, CXCR3, CXCR4, CXorf38, CXorf58,
CXXC1, CYB561A3, CYB561D1, CYB561D2, CYB5A, CYB5B, CYB5D1, CYB5D2, CYB5R1, CYB5R3, CYB5R4, CYB5R5, CYBA, CYBB, CYBRD1, CYC1, CYCS, CYFIP2, CYLD, CYP20A1, CYP2R1, CYP2U1, CYP3A43, CYP3A7, CYP46A1,
CYP4V2, CYP51A1, CYREN, CYSLTR1, CYSRT1, CYSTM1, CYTH1, CYTH2, CYTH3, CZIB, D2HGDH, DAAM1, DACH1, DACT3, DAD1, DAGLB, DANCR, DAOA, DAP, DAP3, DAPK3, DARS2, DAZAP1, DAZAP2, DBF4,
DBF4B, DBI, DBIL5P, DBN1, DBNDD2, DBP, DBR1, DBT, DCAF10, DCAF11, DCAF12, DCAF13, DCAF15, DCAF16, DCAF17, DCAF4, DCAF5, DCAF6, DCAF7, DCAF8, DCAKD, DCBLD2, DCDC1, DCLK3, DCLRE1A,
DCLRE1B, DCLRE1C, DCP1A, DCP1B, DCP2, DCPS, DCT, DCTD, DCTN2, DCTN3, DCTN4, DCTN5, DCTN6, DCTPP1, DCUN1D1, DCUN1D2, DCUN1D3, DCUN1D5, DCXR, DDA1, DDAH2, DDB1, DDB2, DDHD2, DDI2,
DDIT3, DDIT4L, DDN, DDOST, DDRGK1, DDX1, DDX10, DDX11, DDX11L10, DDX11L2, DDX12P, DDX17, DDX18, DDX19A, DDX20, DDX21, DDX23, DDX24, DDX25, DDX27, DDX28, DDX31, DDX39A, DDX39B, DDX3X,
DDX41, DDX42, DDX46, DDX47, DDX49, DDX50, DDX51, DDX52, DDX54, DDX55, DDX56, DDX59, DDX6, DDX60, DDX60L, DEAF1, DECR1, DEDD, DEDD2, DEF6, DEFA4, DEFB4A, DEGS1, DEK, DELEC1,
DENND1A, DENND1B, DENND1C, DENND4A, DENND4B, DENND5A, DENND6A, DENR, DEPDC1, DEPDC1B, DEPDC4, DEPP1, DEPTOR, DERA, DERL2, DERL3, DESI1, DESI2, DET1, DFFA, DFFB, DGAT1, DGCR6, DGCR6L, DGCR8,
DGKA, DGKD, DGKE, DGKH, DGKQ, DGUOK, DHCR24, DHDDS, DHFR2, DHPS, DHRS1, DHRS11, DHRS13, DHRS4, DHRS4-AS1, DHRS4L1, DHRS4L2, DHRS7, DHRS7B, DHRSX, DHTKD1, DHX15, DHX30, DHX33, DHX34,
DHX35, DHX37, DHX38, DHX40, DHX57, DHX58, DHX8, DHX9, DIABLO, DIAPH2, DIAPH3, DICER1, DICER1-AS1, DIDO1, DIMT1, DIP2A, DIP2B, DIPK2A, DIS3, DIS3L, DIS3L2, DISC1, DISP1, DISP2, DIXDC1,
DKFZP434A062, DLAT, DLD, DLEC1, DLEU2, DLG1, DLG2, DLG4, DLG5, DLGAP5, DLST, DLX1, DLX2, DMAC2, DMAC2L, DMAP1, DMBT1, DMC1, DMTF1, DMWD, DMXL1, DMXL2, DNA2, DNAAF19, DNAAF2,
DNAAF5, DNAAF8, DNAH3, DNAI1, DNAI7, DNAJA1, DNAJA2, DNAJA3, DNAJB1, DNAJB11, DNAJB14, DNAJB2, DNAJB4, DNAJB5, DNAJB6, DNAJB9, DNAJC1, DNAJC10, DNAJC11, DNAJC12, DNAJC13, DNAJC14, DNAJC15, DNAJC16, DNAJC17,
DNAJC18, DNAJC19, DNAJC2, DNAJC21, DNAJC24, DNAJC25, DNAJC25-GNG10, DNAJC27, DNAJC27-AS1, DNAJC28, DNAJC3, DNAJC30, DNAJC5, DNAJC7, DNAJC8, DNAJC9, DNAJC9-AS1, DNAL1, DNAL4, DNASE1, DNASE1L1, DNASE2, DNLZ, DNM1, DNM1L,
DNM1P46, DNM2, DNMBP, DNMT1, DNMT3B, DNPEP, DNPH1, DNTT, DNTTIP1, DOC2A, DOC2GP, DOCK10, DORIP1, EMSY, EOLA1, EOLA2, EPCIP-AS1, EPOP, ERG28, ESS2, FAAP100, FAAP24, FAM194C, FAM241A, FERRY3,
FIMP1, FIRRM, FMC1, FNDC11, FSAF1, GATD3, GET3, GNAO1-AS1, GOLM2, GON7, GPAT4, GRK3, HAPSTR1, HDIP1, HIKESHI, HPF1, HROB, IFT38, IFTAP, ILRUN, INTS11, INTS13, INTS15, INTS6L, JAML,
KICS2, KNL1, KYAT1, KYAT3, LIAT1, LINC01621, LINC02693, LINC02716, LINC02870, LINC02878, LINC02908, LINC02914, LINC03040, MACIR, MAIP1, MAPDA, MCUB, METTL26, MICOS13, MIR1915HG, MIR3667HG, MIR4453HG, MISO1, MIX23, MOSMO,
MRNIP, MTNAP1, MTRES1, MTRFR, MYG1, NAXE, NCBP3, NDUFAF8, NKAPD1, NOCT, NOPCHAP1, ODAD1, ODAD2, ODAD3, ODR4, PAXX, PCOTH, PEX39, PGGHG, PHAF1, PIERCE1, PJVK, POLR1G, QNG1, RAB5IF,
RBIS, REX1BD, RIGI, RIMOC1, RIOX1, RLIG1, RMC1, RMP64, RPP38-DT, RRM2, RTRAF, RUSF1, SAMTOR, SELENOH, SGF29, SHFL, SHLD1, SLC49A4, SLF1, SLIRP-OT1, SMIM29, SNHG32, SPACA9, SPACDR, SPINDOC,
SPMIP4, SPOUT1, SPRING1, STEEP1, STMP1, STPG4, SVBP, TASL, TEDC1, TIMM29, TLE5, TMEM250, TMEM267, TOP6BL, TRAPPC14, TRIR, TRMO, TSLIG2, TWNK, UQCC6, UTP25, UTP4, VMA22, VPS35L, VPS50,
WASHC3, WDCP, XTBD1, YJU2, YJU2B, YWHAH-AS1, ZFTA, ZFTRAF1, ZNG1A, ZNG1B, ZNG1C, ZNG1E
